Organism: Danio rerio
Source: FishEnrichr library Anatomy GeneRIF Predicted zscore
Set type: genes predicted for the term from their co-expression with genes already linked to it

Genes (60):
ddx39ab ddx27 foxa2 fgf8a msgn1 smarca4a smo sfrp1a cdx4 sall4 etv4 fzd7b rac1a pou5f3 vox tbxta wnt8-2 metap2b her1 stm akap12b snai1a foxa3 fgfr1a cyp26a1
snw1 hdac1 alcamb ccnd1 tdgf1 vrtn otx2a nom1 tp53 chrd lamb1a dld hes3 fgf3 noto gpc4 irx7 foxi1 tbx16 rbmx her7 bmp2b dvl2 apela sae1
mych wnt5b crabp2b ctcf gsc sox11b amotl2a fbl yap1 vangl2

Set: hypoblast
